Organism: Mus musculus
Source: UniBind robust binding sites (part 5 of 5)
Method: ChIP-seq peaks with a well-placed motif match, within 1000 bases of a transcription start site; from most of the collection's experiments

Genes with a site, most supported first, continued:
Tgfbr1, Stx17, Erp44, Invs, Zfp189, Mrpl50, Pgap4, Rnf20, Smc2, Smc2os, Abca1, Lexis1, Slc44a1, Klf4, Tmem245, ENSMUSG00000085654, Ptpn3, Pakap, Txn1, Lpar1, Zkscan16, Ugcg, Ptbp3, ENSMUSG00000046145, Hsdl2,
E130308A19Rik, Slc31a2, Prpf4, Cdc26, Wdr31, Hdhd3, Alad, Pole3, 4933430I17Rik, Rgs3, Gm11209, Col27a1, Tnfsf8, Cdk5rap2, ENSMUSG00000088367, Megf9, Zdhhc21, Snapc3, Cntln, Dennd4c, Mir491, Gm13273, ENSMUSG00000094498, Gm13283, ENSMUSG00000054351,
Gm49890, Dmrta1, Tusc1, Jun, Fggy, Nfia, Patj, Dock7, ENSMUSG00000086096, Foxd3, ENSMUSG00000092763, Alg6, Pgm1, Ror1, Gm24468, E130102H24Rik, Ak4, Dnajc6, Leprot, Dynlt5, Mier1, Dnai4, Gm17662, Plpp3, Usp24,
Bsnd, Pars2, Ttc4, Ldlrad1, Glis1, ENSMUSG00000092723, Podn, Zyg11b, Coa7, Shisal2a, Gpx7, Tut4, Eps15, Ttc39a, Ttc39aos1, Dmrta2, Bend5, Gm12830, Foxd2, Foxd2os, Gm24045, Stil, Pdzk1ip1, Efcab14, Atpaf1,
Dmbx1, Lrrc41, Uqcrh, ENSMUSG00000028700, Tspan1, Mast2, Gm25137, Prdx1, Ccdc163, Mmachc, Mutyh, Toe1, ENSMUSG00000086417, Eif2b3, Ptch2, Btbd19, Plk3, ENSMUSG00000070834, Rps8, Gm26330, Snord55, Tmem53, Armh1, B4galt2, Gm12841,
Dph2, Ptprf, Hyi, Tie1, Tmem125, Ebna1bp2, Cfap57, Gm12862, Zfp691, Svbp, Ybx1, Gm37817, Ccdc30, Rimkla, Frg2f1, Foxo6, Cited4, Col9a2, Rlf, Mfsd2a, ENSMUSG00000086443, Trit1, Ppie, Hpcal4, Pabpc4,
ENSMUSG00000087307, Utp11, Sf3a3, Inpp5b, Gm12915, Mtf1, Maneal, Rspo1, Gm32371, Meaf6, Gm12932, Lsm10, Mnmip1, Thrap3, Map7d1, Adprs, Ago1, Clspn, Psmb2, Tfap2e, Zmym6, Smim12, Gja4, Zscan20, Tlr12,
Phc2, Zfp362, Trim62, Rnf19b, 1700086P04Rik, Hpca, Fndc5, Yars1, S100pbp, Zbtb8a, Bsdc1, Marcksl1, Hdac1, Lck, Tmem234, Eif3i, Iqcc, Txlna, Kpna6, Tmem39b, Ptp4a2, Spocd1, Zcchc17, Snrnp40, Pum1,
Gm26716, Laptm5, Mecr, Gm12992, Epb41, Ythdf2, Gmeb1, Snora44, ENSMUSG00000064949, Snora16a, ENSMUSG00000080615, ENSMUSG00000105911, Trnau1ap, Rcc1, Med18, Gm12981, Atp5if1, Gm12999, Rpa2, Gpr3, Sytl1, Slc9a1, Mir5122, Kdf1, Nudc,
Gpn2, Lin28a, Gm13061, Ubxn11, Cep85, Zfp593, Extl1, Paqr7, Ldlrap1, Maco1, Tmem50a, Rsrp1, Syf2, Runx3, Pnrc2, Lypla2, Asap3, Hnrnpr, ENSMUSG00000066178, Zbtb40, ENSMUSG00000085833, Alpl, Ece1, Eif4g3, Kif17,
Camk2n1, Pla2g2c, Ubxn10, Tmco4, Mrto4, Emc1, Ubr4, Iffo2, Pax7, Arhgef10l, Rcc2, Padi2, Gm13031, Sdhb, Atp13a2, Crocc, Necap2, Cplane2, ENSMUSG00000103366, Epha2, Fam131c, Spen, ENSMUSG00000048406, Tmem82, Ddi2,
Dnajc16, ENSMUSG00000028590, Tnfrsf8, Smarca5-ps, ENSMUSG00000082779, Miip, Fv1, Plod1, 2510039O18Rik, Mthfr, Clcn6, Fbxo44, Fbxo2, Disp3, Pex14, Cenps, Pgd, Kif1b, Ube4b, Ctnnbip1, Gm24381, Pik3cd, Tmem201, Slc25a33, H6pd,
Gpr157, Rere, Gm13091, Errfi1, 1700045H11Rik, Gm23405, Per3, Vamp3, Camta1, Dnajc11, Tnfrsf25, Hes2, Gm13096, Icmt, Rpl22, Chd5, A430005L14Rik, Smim1, Wrap73, Tprg1l, Arhgef16, Prxl2b, Tnfrsf14, Hes5, Pex10,
Faap20, Gabrd, Cfap74, Gnb1, Nadk, Slc35e2, Cdk11b, Gm16023, Mib2, Mxra8os, Ints11, Cptp, Acap3, Pusl1, Ube2j2, C1qtnf12, Gm37090, Gm16008, Gm25982, Tnfrsf18, 9430015G10Rik, Agrn, AW011738, Noc2l, Cdk6,
Fam133b, Gm43017, Gtpbp10, Sri, Adam22, Dbf4, Slc25a40, Rundc3b, Abcb1a, Abcb1b, Gm5106, Crot, ENSMUSG00000099209, Gm37153, Tmem243, Sema3c, Phtf2, Tmem60, Gsap, Gm43215, Napepld, ENSMUSG00000088359, Tomm7, Snhg26, Nup42,
Kcnh2, ENSMUSG00000086769, Abcb8, Slc4a2, Gbx1, Smarcd3, Prkag2, Kmt2c, Xrcc2, Gm43610, Rbm33, 9530036O11Rik, Rnf32, Ube3c, Dnajb6, ENSMUSG00000053121, Garem2, 3110082J24Rik, Hadha, Hadhb, Kcnk3, Slc35f6, Mir5625, Cenpa, Dpysl5,
Emilin1, Abhd1, Gm9924, Ucn, Mpv17, ENSMUSG00000101678, Gtf3c2, Ift172, Fndc4, Zfp512, ENSMUSG00000106950, Slc4a1ap, Supt7l, Gm43809, Rbks, Babam2, ENSMUSG00000088514, Gm10463, Fosl2, Pisd, Nkx1-1, Gm43851, Slbp, ENSMUSG00000106834, Nelfa,
Nicol1, Nat8l, Poln, Haus3, Mxd4, Rnf4, Add1, Mir7036b, Htt, Trmt44, Afap1, Grpel1, 2210406O10Rik, Bloc1s4, Gm43701, Jakmip1, Stx18, Zbtb49, Lyar, Tmem128, Drd5, Slc2a9, Zfp518b, Gm43456, Hs3st1,
Rab28, Nkx3-2, Cd38, Gm42982, Qdpr, Med28, Fam184b, 9630001P10Rik, Adgra3, Gm42460, Gm43176, 8030423F21Rik, Sepsecs, Sel1l3, Tbc1d19, Gm23331, Pgm2, Tlr6, Fam114a1, Mir574, Wdr19, Gm42646, Gm43004, Gm43323, Rbm47,
Gm26725, Nsun7, Uchl1, Uchl1os, Tmem33, Gm40314, Slc30a9, Bend4, ENSMUSG00000097840, ENSMUSG00000106832, Shisa3, ENSMUSG00000106947, Kctd8, ENSMUSG00000093129, Guf1, ENSMUSG00000107291, Zar1, Slc10a4-ps, Gm43499, Tec, Slain2, ENSMUSG00000052154, Gm42732, Usp46, Fip1l1,
Gm42803, Pdgfra, Kit, ENSMUSG00000107061, Kdr, Srd5a3, Exoc1, Srp72, Hopx, ENSMUSG00000087541, ENSMUSG00000106783, Mir5098, Polr2b, Noa1, Igfbp7, ENSMUSG00000106282, Ythdc1, Utp3, Dck, Adamts3, Rassf6, Areg, Rchy1, Thap6, ENSMUSG00000060183,
Gm2673, Shroom3, Sowahb, 2010109A12Rik, Ccni, Cnot6l, Mrpl1, Bmp2k, Gm9484, Paqr3, Gm42759, Prdm8, Hnrnpd, Hnrnpdl, Tmem150c, 5430416N02Rik, ENSMUSG00000098711, ENSMUSG00000098793, Gm42690, Cops4, ENSMUSG00000087786, Coq2, Mrps18c, Helq, Gm43511,
Abraxas1, Gm43514, Gpat3, ENSMUSG00000087611, Nkx6-1, 1700016H13Rik, Nudt9, Gm43545, Gbp11, Lrrc8c, ENSMUSG00000099061, Gm29464, Glmn, Rpap2, 4930428O21Rik, Gm43592, Rpl5, Dipk1a, Gm9850, Ccdc18, Tmed5, ENSMUSG00000072769, Tmem271rt, Atp5me, ENSMUSG00000118523,
Dgkq, Fgfrl1, ENSMUSG00000106028, Crlf2, ENSMUSG00000072762, Gm15446, Zfp932, ENSMUSG00000097863, Gm35315, Gtpbp6, Golga3, ENSMUSG00000086247, Ankle2, ENSMUSG00000104970, Pole, Pxmp2, P2rx2, Ddx51, Noc4l, Pus1, Chek2, Hscb, Ttc28, Gm42778, Mn1,
Tfip11, Srrd, Hps4, Ccdc121rt3, Gm43094, Gm17122, Usp30, Myo1h, Kctd10, Ube3b, Git2, Ankrd13a, 4930515G01Rik, Oasl2, Oasl1, Gm13822, Acads, Mlec, Pop5, Srsf9, Cox6a1, ENSMUSG00000107288, ENSMUSG00000107353, Sirt4, ENSMUSG00000094377,
ENSMUSG00000096243, Rplp0, Gcn1, Prkab1, Pebp1, Fbxw8, Hrk, Spring1, Rnft2, Gm43051, Rbm19, Drc10, Tpcn1, Gm15749, Gm43069, Oas1d, Rph3a, Ptpn11, Aldh2, Gm42879, Atxn2, Pheta1, ENSMUSG00000104719, Ppp1cc, Fam216a,
Gpn3, Anapc7, Ift81, Gm10064, Rnf34, Orai1, ENSMUSG00000106555, 4932422M17Rik, Setd1b, Bcl7a, ENSMUSG00000087336, Diablo, Hip1r, Gm37939, Gm43661, Arl6ip4, Rilpl2, Snrnp35, Rilpl1, Gm43034, Ddx55, Gtf2h3, Eif2b1, Ncor2, Ubc,
Gm10382, Aacs, Glt1d1, Sfswap, ENSMUSG00000104873, Zfp11, Mrps17, Nipsnap2, Cct6a, Chchd2, Chchd2l2, Crcp, Tmem248, Gm6598, Rcc1l, B230377A18Rik, Gtf2ird2, Gm43481, Gtf2i, Gtf2ird1, Gm42882, Rfc2, ENSMUSG00000072573, Stx1a, Nsun5,
Pom121, Hip1, Rhbdd2, Por, Tmem120a, Styxl1, Mdh2, Hspb1, Ssc4d, Rasa4, Prkrip1, Cux1, Ap1s1, Serpine1, Trim56, ENSMUSG00000106190, Ache, Gm42456, Ufsp1, Mir8116, Slc12a9, Pop7, 9130604C24Rik, ENSMUSG00000106237, Mir6418,
Gnb2, ENSMUSG00000090873, Epo, ENSMUSG00000029720, Fbxo24, Lrch4, Sp110-ps2, Mepce, Zcwpw1, Mblac1, Trappc14, 6330418K02Rik, Zfp157, Fam20c, 6330403L08Rik, Prkar1b, ENSMUSG00000086873, Sun1, Cox19, Mir339, Ints1, Mrm2, Nudt1, Eif3b, Ttyh3,
Iqce, Amz1, Gna12, Slc29a4, Tnrc18, Actb, Rnf216, Spdye4b, Rbak, Zfp12, Zfp316, BC030343, Grid2ip, Kdelr2, Gm20635, Gm42502, Rac1, Usp42, ENSMUSG00000097287, Eif2ak1, Aimp2, ENSMUSG00000079109, Tecpr1, Gm43267, Smurf1,
Zkscan14, Rasl11a, Mtif3, Cdx2, D5Ertd605e, Gm43460, Pan3, Flt1, Pomp, Mtus2, Gm15721, ENSMUSG00000106899, ENSMUSG00000087647, Katnal1, Gm15408, Uspl1, Mm2pr, ENSMUSG00000107271, Gm20488, Tex26, Hsph1, Fry, Brca2, N4bp2l1, N4bp2l2,
Stard13, ENSMUSG00000097321, Gm42642, Asb4, Slc25a13, Dlx6, Sdhaf3, Gm26774, Asns, Rpa3, Umad1, Gm45062, Glcci1, Ica1, Gpr85, ENSMUSG00000098767, ENSMUSG00000098525, Lsm8, ENSMUSG00000106874, Cped1, Ndufa5, Asb15, Wasl, Pot1a, Grm8,
ENSMUSG00000043340, Gm42547, Snd1, Lrrc4, LOC118567373, Prrt4, Hilpda, Calu, ENSMUSG00000104796, Irf5, Tnpo3, Smo, Strip2, Nrf1, Klhdc10, Tmem209, Ssmem1, 2210408F21Rik, Akr1b10, Gm43748, Nup205, Mtpn, Trim24, Luc7l2, Klrg2,
Clec2l, Slc37a3, Dennd2a, Adck2, Ndufb2, Gm16272, Mrps33, Tmem178b, Gm26833, Trbv1, Gm38276, Trbv12-1, Trbv19, Trbj2-1, Trbd2, Trbj2-2, Trbj2-3, Trbj2-4, Trbj2-5, Trbj2-7, Trbj2-6, Trbv31, Fam131b, Epha1, Nobox,
Cul1, ENSMUSG00000052241, Ezh2, Gm25283, Zfp956, Krabd3, Gm16630, Zfp467, Sspo, Zfp862-ps, Repin1, Gm44965, Zfp775, AI854703, ENSMUSG00000108117, ENSMUSG00000044867, Gimap5, Gimap3, Ccdc126, Pals2, Osbpl3, Spmip4, Mir148a, Nfe2l3, Snx10,
Skap2, Gm44077, Hoxa6, Hoxa3, Gm28308, Hoxa7, Hoxa10, Hoxa11, ENSMUSG00000086427, ENSMUSG00000098717, Tax1bp1, Gm43966, Creb5, Gm16499, Chn2, Scrn1, Plekha8, Nod1, Ppm1k, Pyurf, Abcg2, Nap1l5, Fam13a, Ccser1, ENSMUSG00000097924,
Atoh1, Smarcad1, Igkc, Thnsl2, Cd8b1, Smyd1, Gm44110, Gm44174, Gm44175, Cd8a, Kdm3a, Mrpl35, Immt, Gm44771, St3gal5, 0610030E20Rik, Gm45051, Tmem150a, Vamp8, Ggcx, Mat2a, Particl, Retsat, Elmod3, Tcf7l1,
Kcmf1, Lrrtm1, Pole4, Hk2, Sema4f, Dok1, Loxl3, Aup1, Htra2, Tlx2, Pcgf1, Wbp1, Rtkn, 1700003E16Rik, Wdr54, Mthfd2, Gm43890, Bola3, Dguok, Ankrd53, 1700124L16Rik, Cyp26b1, Gm44012, Emx1, Cct7,
Pradc1, Dusp11, 4930553P18Rik, Snrpg, Gmcl1, Gm44036, Anxa4, Antxr1, Gm44414, Prokr1, ENSMUSG00000108118, Efcc1, Gm44210, Cnbp, ENSMUSG00000107798, Copg1, Hmces, Gm26636, Rab7, Gata2, Eefsec, ENSMUSG00000107561, Gm44170, Mgll, ENSMUSG00000097730,
Abtb1, Gm15612, Podxl2, Tpra1, Plxna1, Chst13, Slc41a3, Tmem43, Chchd4, Xpc, Lsm3, Gm45217, Slc6a6, Gm45828, ENSMUSG00000108574, Nr2c2, Rbsn, Prickle2, Adamts9, Slc25a26, Uba3, Frmd4b, Mitf, Gm20705, ENSMUSG00000088699,
Trnt1, Setmar, Itpr1, ENSMUSG00000107751, Grm7, Gm20387, Tada3, Arpc4, Brk1, Vhl, Irak2, Atp2b2, Hrh1, Syn2, ENSMUSG00000097486, Tsen2, Raf1, ENSMUSG00000107994, Tmem40, Cand2, H1f8, Plxnd1, ENSMUSG00000092625, Washc2, 9530062K07Rik,
Marchf8, Gm44957, Zfp422, Rassf4, Gm43863, Rasgef1a, Zfp9, Cacna1c, Fbxl14, Erc1, Wnk1, Ninj2, B4galnt3, Ccdc77, Il17ra, Hdhd5, Gm44124, Cecr2, Atp6v1e1, Bcl2l13, Bid, Gm43916, Tuba8, Gm16556, Phb2,
Emg1, Gm15884, Atn1, Gm45234, Cdca3, Usp5, Gnb3, P3h3, Lag3, ENSMUSG00000055818, Cops7a, Pianp, Ing4, Gm44597, Lpar5, Iffo1, Gapdh, Mrpl51, Ncapd2, Tapbpl, Mir8113, Cd27, Tnfrsf1a, Cd9, ENSMUSG00000101162,
Parp11, Tspan9, Tead4, Gm44371, Foxm1, Fkbp4, Gm10069, ENSMUSG00000107946, Clec2i, Clec2f, Clec12a, Gm44958, Ybx3, Smim10l1, Etv6, Lrp6, Crebl2, Cdkn1b, Lockd, Apold1, Emp1, Ube2q2l, Plbd1, Wbp11, Art4,
Aebp2, Pyroxd1, Ldhb, Kcnj8, Etnk1, Irag2, Etfrf1, Dnai7, Kras, Gm15706, Gm43909, Stk38l, Bmal2, Ergic2, 4732416N19Rik, Ipo8, 2610017A05Rik, Sinhcaf, Dennd5b, Resf1, Myadm, Prkcg, Ndufa3, Oscar, Leng1,
Gm15929, Leng8, D030047H15Rik, Rdh13, Gm15494, Gm15873, Dnaaf3, Ppp6r1, Gm44878, Hspbp1, Cox6b2, Il11, Rpl28, Ube2s, Isoc2b, Ssc5d, Sbk2, Zfp865, Ccdc106, Gm15510, U2af2, Gm45133, Epn1, Rasl2-9, Zfp444,
Gm45069, ENSMUSG00000109080, Zfp582, Zfp954, Gm44697, Zfp418, ENSMUSG00000098900, ENSMUSG00000110105, Zik1, Zfp551, Zfp606, Zscan22, 1810019N24Rik, Zbtb45, Chmp2a, Lig1, Zswim9, Ehd2, Bicra, Meis3, Bbc3, Sae1, Gm45508, Ap2s1, Calm3,
Pnma8b, Pnma8c, Ppp5c, Mill2, Ccdc61, Nova2, ENSMUSG00000074355, Mir3100, Fbxo46, Mir330, Opa3, Vasp, Fosb, Gm44698, ENSMUSG00000108854, Ppp1r13l, Ckm, Trappc6a, Bloc1s3, Gemin7, Clasrp, Relb, Clptm1, Apoc2, Tomm40,
Lncob1, Nectin2, Gm16174, Bcl3, Gm44659, Pvr, ENSMUSG00000090075, Zfp180, Zfp109, ENSMUSG00000088354, Cadm4, Zfp428, Xrcc1, Ethe1, Zfp575, Cd79a, Arhgef1, Erfl, Gm44970, Rabac1, Grik5, Zfp574, Pou2f2, Gsk3a, Erf,
Pafah1b3, Tmem145, Lipe, 4732471J01Rik, ENSMUSG00000108304, Dmac2, B3gnt8, Bckdha, Exosc5, Tgfb1, Hnrnpul1, Cyp2s1, Gm46015, Rab4b, Snrpa, Actmap, Numbl, ENSMUSG00000084974, Ltbp4, Shkbp1, Sptbn4, Blvrb, Prx, ENSMUSG00000087371, Ttc9b,
Map3k10, Zfp60, Zfp607a, Zfp974, Zfp780b, Psmc4, Fbl, ENSMUSG00000109015, Dyrk1b, Eid2, Eid2b, Timm50, Lrfn1, Nccrp1, Fbxo27, Fbxo17, Ccer2, Gm44702, ENSMUSG00000109017, Rasgrp4, Ggn, Spred3, Kcnk6, Ppp1r14a, Dpf1,
Zfp30, Zfp790, Zfp74, ENSMUSG00000063623, Gm26920, Zfp566, Zfp260, Cox7a1, Alkbh6, Hcst, Aplp1, Nphs1, Kirrel2, Hspb6, Mir9769, Lin37, Psenen, U2af1l4, Gm49396, Zbtb32, Gm44662, ENSMUSG00000108352, Fxyd5, Fxyd7, Lgi4,
Scn1b, Gm10640, Gramd1a, Lsm14a, ENSMUSG00000108732, Kctd15, Cebpa, Gm45091, Rhpn2, Cep89, Faap24, Ankrd27, ENSMUSG00000108332, AI987944, Gm17102, AW146154, Gm20449, Zfp975, Siglecg, Nkg7, Etfb, Etfbl, Zfp175, Zfp719, Zfp819,
1700028J19Rik, 2410002F23Rik, Gm28496, Gm18905, 1700008O03Rik, Syt3, ENSMUSG00000108322, Nr1h2, Napsa, Kcnc3, ENSMUSG00000109491, ENSMUSG00000109198, Ap2a1, ENSMUSG00000109111, Bcl2l12, Rras, Prr12, Nosip, Prrg2, Rps11, Rpl13a, Slc17a7, Kash5, Dkkl1, Tead2,
Cd37, Slc6a21, Ppfia3, Mtag2, Gm45619, Snrnp70, Kcna7, Ntf5, Ftl1, ENSMUSG00000110350, Dhdh, Nucb1, Sack1e, Spaca4, Lmtk3, Grwd1, ENSMUSG00000110020, Grin2d, Kdelr1, ENSMUSG00000109673, Gm32031, Gm14377, Ptpn5, E2f8, Gm2788,
Fancf, Gas2, Svip, Cyfip1, Nipa2, ENSMUSG00000087178, Gabrb3, Atp10a, Mtmr10, Gm45212, Mphosph10, Mcee, Tars3, Adamts17, Lysmd4, 1700112J16Rik, ENSMUSG00000109329, Lrrc28, Synm, Gm45102, Igf1r, Pgpep1l, Fam169b, ENSMUSG00000086628, Arrdc4,
Rgma, A730056A06Rik, Gm44686, Fam174b, ENSMUSG00000091890, ENSMUSG00000087896, Klhl25, ENSMUSG00000052629, ENSMUSG00000059146, Mrps11, Mrpl46, Det1, ENSMUSG00000108791, Aen, Isg20, Mfge8, Rlbp1, Fanci, Mir9-3hg, Mir9-3, Gm37608, Gm45169, Rhcg, Ap3s2, ENSMUSG00000097699,
Ngrn, Prc1, Unc45a, Man2a2, Furin, Wdr73, Gm44967, Rps17, Cpeb1, Ap3b2, 3110040N11Rik, Gm45845, Gm45016, Btbd1, Tlnrd1, Abhd17c, ENSMUSG00000097016, Ctxnd1, Ctsc, Fzd4, Eed, E230029C05Rik, Gm44861, Crebzf, Ccdc90b,
Ankrd42, Ddias, Prcp, Gm15416, Gm22226, Ndufc2, Rsf1, Aamdc, Myo7a, Acer3, Tsku, ENSMUSG00000055446, Gm18943, Map6, Gm26705, Gdpd5, Gm15635, ENSMUSG00000109002, Lipt2, P4ha3, Gm44545, P2ry2, ENSMUSG00000110239, Gm45548, ENSMUSG00000110195,
ENSMUSG00000110301, Inppl1, ENSMUSG00000073985, Anapc15, Lamtor1, Tomt, Lrrc51, Numa1, Art5, Stim1, Rrm1, Trim34a, Trim12c, ENSMUSG00000082154, Cavin3, Gm45667, Apbb1, Dnhd1, Rrp8, Ilk, Taf10, Cyb5r2, Trim66, Rpl27a, Nrip3,
Ipo7, Wee1, Sbf2, Adm, Ampd3, B430319F04Rik, Ctr9, Zbed5-ps, Galnt18, Usp47, Gm45355, Gm45615, Rras2, Pde3b, 4933406I18Rik, A730082K24Rik, ENSMUSG00000030664, Sox6, 1110004F10Rik, ENSMUSG00000087621, Plekha7, Snord14a, Rps13, Nucb2, Xylt1,
Gm45153, Gm45155, Syt17, Itpripl2, Tmc7, Ccp110, Knop1, Iqck, Gprc5b, Thumpd1, ENSMUSG00000109404, Ldaf1, ENSMUSG00000109445, Uqcrc2, Gm45112, Mosmo, ENSMUSG00000097343, Mettl9, ENSMUSG00000053358, ENSMUSG00000053081, Usp31, Scnn1g, Cog7, Gm44987, Plk1,
ENSMUSG00000086942, Gm44663, Cacng3, Rbbp6, ENSMUSG00000108452, Il4ra, Katnip, Gtf3c1, Gsg1l, Spns1, Nfatc2ip, Gm45141, Sh2b1, Apobr, Il27, Nupr1, Coro1a, Gm44855, Mapk3, Tbx6, Ppp4c, Gm57854, Ino80e, Hirip3, Tmem219,
Cdipt, Cdiptos, Mvp, Prrt2, Kif22, Gm25735, Cd2bp2, Zfp771, Itgal, Zfp689, B130055M24Rik, Prr14, Phkg2, Gm28198, Rnf40, Cfap119, Zfp646, Bckdk, Trim72, ENSMUSG00000087530, Wdr11, Fgfr2, Htra1, 2310057M21Rik, Pstk,
Hmx3, Hmx2, Bub3, Oat, Gm16764, Nkx1-2, Gm15582, Fam53b, Zranb1, Ctbp2, Ptpre, 5830432E09Rik, Mki67, 9430038I01Rik, Ppp2r2d, Mapk1ip1, Bnip3, Cfap46, Mir7062, Caly, Echs1, Paox, Mtg1, Or13a19, Or12j3,
Zfp941, Scgb1c1, C330022C24Rik, Bet1l, Ric8a, Gm45785, Ifitm2, Gm45717, B4galnt4, Pkp3, Ptdss2, Irf7, Sct, Eps8l2, Pidd1, Chid1, Mob2, ENSMUSG00000109592, Mrpl23, Tspan32, Tspan32os, Kcnq1, Kcnq1ot1, Cdkn1c, Cars1,
ENSMUSG00000086828, Tnfrsf26, E230032D23Rik, Osbpl5, Mrgpre, Fgf3, LTO1, Bc1, Pex11g, Saxo5, Camsap3, Trappc5, Gm45231, Evi5l, Map2k7, Gm49320, Snapc2, Ccl25, Elavl1, Cers4, Zfp958, Abhd13, ENSMUSG00000109291, 9530052E02Rik, Irs2,
ENSMUSG00000047935, Gm45560, Sox1, Tubgcp3, 4931415C17Rik, Mcf2l, Slc9d1, Dcun1d2, ENSMUSG00000107742, Gas6, Cdc16, Coprs, Tdrp, Gm16350, Kbtbd11, ENSMUSG00000098322, Gm37844, Mcph1, Xkr5, Gm10060, 6820431F20Rik, Nek3, Vps36, Vdac3, Ikbkb,
Plat, Ap3m2, ENSMUSG00000054822, Ank1, Adam9, Tm2d2, Gm16933, Gm45745, Letm2, ENSMUSG00000043794, ENSMUSG00000084543, Ddhd2, Gm17484, Fnta, Rnf170, Hook3, Gm45692, Thap1, Zfp703, Plpbp, ENSMUSG00000091154, Gm45267, Gm45266, ENSMUSG00000109953, Tti2,
Snord13, Nrg1, Purg, Ubxn8, Gsr, Gtf2e2, ENSMUSG00000049476, Rbpms, Tnks, ENSMUSG00000054247, Ppp1r3b, Gm45469, Eri1, Mfhas1, Gm16793, Cldn23, Gm38414, Trmt9b, Dlc1, AI429214, Tusc3, Pcm1, Frg1, Cyp4v3, Sorbs2,
Pdlim3, Ufsp2, Cfap96, Slc25a4, Stox2, Cdkn2aip, E030037K01Rik, Dctd, Tenm3, Neil3, Spcs3, Fbxo8, Cep44, ENSMUSG00000110289, ENSMUSG00000110419, Mfap3l, ENSMUSG00000109930, Nek1, Palld, Cpe, Klhl2, Marchf1, Gm25275, Nat2, ENSMUSG00000087266,
Sh2d4a, Csgalnact1, Lpl, Atp6v1b2, Slc18a1, ENSMUSG00000111594, Zfp868, Gm20422, Atp13a1, Pbx4, Cilp2, Yjefn3, Ncan, Borcs8, Rfxank, Tmem161a, Cope, Ddx49, ENSMUSG00000087408, ENSMUSG00000110052, Ell, Lrrc25, Jund, Mpv17l2, Arrdc2,
ENSMUSG00000020887, Ccdc124, Slc5a5, Rpl18a, Map1s, Ankle1, Bst2, Mvb12a, Tmem221, Niban3, Unc13a, Fcho1, Zfp961, Hsh2d, Ap1m1, Klf2, Eps15l1, Gm45779, Calr3, 1700030K09Rik, Slc35e1, ENSMUSG00000097000, Sin3b, Gm24838, Arhgap10,
ENSMUSG00000097882, Slc10a7, Rbmxl1, Zfp827, Smad1, Otud4, Smarca5, Inpp4b, Gm8167, Tbc1d9, ENSMUSG00000074228, Elmod2, Or10k2, Gipc1, Ptger1, Adgre5, Asf1b, Gm10644, Samd1, Il27ra, Rfx1, C330011M18Rik, Dcaf15, Gm26887, Gm37352,
Yju2b, Gm50464, G430095P16Rik, Nfix, Dand5, Gadd45gip1, Syce2, ENSMUSG00000003812, Mast1, Rtbdn, ENSMUSG00000118643, Best2, Trir, Fbxw9, A230103J11Rik, Dhps, Wdr83, Wdr83os, Man2b1, Neto2, Mir8109, N4bp1, ENSMUSG00000098434, Zfp423, Cnep1r1,
Brd7, Nkd1, Nod2, Chd9, Rbl2, Irx3, ENSMUSG00000046413, Crnde, Gnao1, Gm30606, ENSMUSG00000093005, Nudt21, Ogfod1, Bbs2, Psme3ip1, Rspry1, Arl2bp, Cx3cl1, Gm7418, Dok4, Ccdc102a, Adgrg1, Cfap20, Gins3, Cnot1,
4930513N10Rik, Slc38a7, Got2, Gm45892, Cmtm3, Cmtm4, Ciao2b, Cbfb, Tradd, Fbxl8, Hsf4, Nol3, Exoc3l, E2f4, Elmo3, Fhod1, Slc9a5, Plekhg4, Kctd19, Lrrc36, Tppp3, Agrp, Gm5914, Pard6a, Acd,
Nutf2, ENSMUSG00000110586, Edc4, Slc12a4, Nfatc3, Slc7a6, Zfp90, Cdh1, Has3, Utp4, Chtf8, Derpc, Terf2, Mir7075, Cyb5b, Nfat5, Nqo1, Gm45900, Psmd7, Zfhx3, Pkd1l3, Ist1, Atxn1l, Calb2, Vac14,
Cog4, Sf3b3, Pdpr, ENSMUSG00000084808, Mlkl, Zfp1, Adat1, Nudt7, 4933408N05Rik, Gm15655, Dynlrb2, Cdyl2, 1700030J22Rik, Gcsh, Gan, Sdr42e1, Hsd17b2, Mphosph6, ENSMUSG00000074065, Osgin1, Necab2, Slc38a8, Mbtps1, Dnaaf1, Taf1c,
Meak7, Cotl1, Cibar2, Gse1, 1700016A09Rik, Gins2, ENSMUSG00000097773, Gm18709, Gm28324, Foxf1, ENSMUSG00000098560, Foxc2, Banp, Gm27011, Zc3h18, Mvd, Rnf166, Ctu2, Piezo1, Aprt, Trappc2l, Galns, A530010L16Rik, Acsf3, Gm39271,
Spg7, Cpne7, Cdk10, Spata2l, Fanca, Tubb3, ENSMUSG00000088233, ENSMUSG00000095723, Rhou, Nup133, Gm45890, Galnt2, Agt, Arv1, Ttc13, Trim67, Sipa1l2, Map10, Map3k21, Slc35f3, Gm31718, Pard3, Nrp1, Mir1903, Zfp1006,
Alkbh8, Msantd4, Dcun1d5, Yap1, Gm45494, Cfap300, Ccdc82, Maml2, ENSMUSG00000111097, Sesn3, Gm47321, Gm47319, Cwc15, Kdm4d, ENSMUSG00000082564, Fut4, 1700012B09Rik, Mre11a, Ankrd49, Gpr83, Smco4, Slc36a4, Zfp560, ENSMUSG00000110910, Zfp846,
Ubl5, Pin1, Olfm2, Gm24067, Gm50491, Dnmt1, Icam1, Icam5, Mir1900, Gm47079, Gm26592, Zglp1, Raver1, ENSMUSG00000086016, ENSMUSG00000111497, ENSMUSG00000097439, Atg4d, Slc44a2, Gm39302, Ilf3, Dnm2, AB124611, Carm1, Ccdc159, Tmem205,
Swsap1, Epor, Rgl3, Prkcsh, Odad3, Elavl3, Ecsit, Zfp809, Zfp599, Gm39307, Zfp810, Anln, Rp9, Vps26b, Adamts8, Zbtb44, ENSMUSG00000111673, Aplp2, Gm27201, Gm37082, Gm27240, ENSMUSG00000099025, Ddx25, Pus3, Hyls1,
Pate2, Slc37a2, Gm48081, Ccdc15, Robo3, Vwa5a, Zfp202, Gm48127, Gramd1b, Gm16096, Gm48611, Ubash3b, ENSMUSG00000093745, Grik4, Tlcd5, Oaf, Gm30373, Thy1, Usp2, Gm47255, ENSMUSG00000110972, Dpagt1, Hmbs, Slc37a4, Rps25,
Trappc4, Gm47204, Phldb1, Ift46, Tmem25, Gm48702, Atp5mg, ENSMUSG00000111082, Ube4a, Cd3g, Gm48719, Cd3e, Gm48720, Mpzl2, Jaml, Mir7086, Fxyd6, Mir7087, A830035O19Rik, Sik3, Cadm1, Nxpe1-ps, Rexo2, Gm5617, Rbm7,
Tmprss5, Ttc12, Sdhd, Timm8b, Pih1d2, Nkapd1, Dixdc1, Fdxacb1, Cfap68, Alg9, Gm25558, Sik2, Layn, Pou2af1, Zc3h12c, Ddx10, Exph5, Poglut3, 4930550C14Rik, Cul5, Gm16124, Slc35f2, Dmxl2, Dnaja4, Ireb2,
Hykk, Chrna5, Fbxo22, Nrg4, Tmem266, Etfa, Pstpip1, Hmg20a, Peak1, Snupn, Ptpn9, Commd4, Ppcdc, Cox5a, Fam219b, ENSMUSG00000097445, Cplx3, Ubl7, Sema7a, ENSMUSG00000097604, Pml, Loxl1, Insyn1, Cd276, ENSMUSG00000103486,
Hcn4, Arih1, Myo9a, Senp8, Gm20275, Uaca, Tle3, ENSMUSG00000074256, Rplp1, Glce, Mir5133, Anp32a, Coro2b, Skor1, 2300009A05Rik, Gm16759, Smad6, Tipin, Megf11, Ints14, Dpp8, Igdcc3, ENSMUSG00000095738, ENSMUSG00000095892, Clpx,
Mtfmt, Rbpms2, Zfp609, Csnk1g1, Ppib, Snx22, Dapk2, Aph1b, Rab8b, Rps27l, Tpm1, M5C1000I18Rik, C2cd4b, C2cd4a, Vps13c, Ice2, Gm4978, Anxa2, Gtf2a2, Gm10642, Myzap, Cgnl1, Tcf12, Mns1, Pigb,
Pigbos1, Onecut1, Arpp19, Leo1, Sack1b, Gm21013, Gclc, Fbxo9, ENSMUSG00000065037, C920006O11Rik, Cgas, Gm47430, Slc17a5, Cox7a2, Filip1, Senp6, Myo6, Mei4, Hmgn3, Gm29054, Lca5, Gm37307, Gm28552, Sh3bgrl2, Elovl4,
Tpbg, ENSMUSG00000056031, Snap91, Cep162, Nt5e, Syncrip, Snhg5, Ctsh, Morf4l1, Tbc1d2b, Plscr4, Slc9a9, Paqr9, Pls1, Xrn1, ENSMUSG00000097777, Gm38375, Tfdp2, Gm50488, ENSMUSG00000101615, Rasa2, ENSMUSG00000102097, Pxylp1, Slc25a36, Copb2,
ENSMUSG00000051074, Mrps22, Faim, Armc8, ENSMUSG00000111258, Slc35g2, Msl2, Amotl2, Ryk, Srprb, Topbp1, Nphp3, Gm33054, Atp2c1, Pik3r4, ENSMUSG00000086296, Glyctk, Twf2, Rpl29, Acy1, Gpr62, Rad54l2, Rbm15b, Dock3, ENSMUSG00000092963,
6430571L13Rik, Cacna2d2, Tmem115, Hyal2, Gm9917, Hyal3, Naa80, Gnai2, Sema3f, Rbm5, Mst1r, Camkv, Gm37974, Gm20661, Ip6k1, 4930535L15Rik, Gm37401, Klhdc8b, Ccdc71, Qars1, Impdh2, Ndufaf3, ENSMUSG00000103103, Dalrd3, P4htm,
Ip6k2, Celsr3, Gm37714, ENSMUSG00000103785, Uqcrc1, Pfkfb4, Gm38004, Elp6, Scap, Kif9, Klhl18, Setd2, Als2cl, Tmie, Cripto, Ccrl2, Dclk3, Stac, 4930520O04Rik, Crtap, Ccr4, Trim71, Cmtm6, Stt3b, ENSMUSG00000084608,
Eomes, Gm33460, Mir26a-1, Dlec1, Acaa1b, Oxsr1, Myd88, Acvr2b, Gm47043, Ccr8, Rpsa, Gm24044, Myrip, 5830454E08Rik, Gm34425, Ctnnb1, Vipr1, Lyzl4, Higd1a, ENSMUSG00000111079, Pomgnt2, ENSMUSG00000111873, 9530059O14Rik, Tmem42, Gm9856,
Gm49323, Lars2, Sacm1l, Ccr9, Slc6a20a, Gm17200, Gm17020, Fyco1, Ccr5, 2010315B03Rik, Ppp2r3d, Flicr, Ppp1r3f, Ccdc22, Gm36995, Syp, Prickle3, Gm14703, Gripap1, Otud5, Gm6787, Ebp, Porcn, Xk, Rpgr,
Gm14493, Bcor, Atp6ap2, 1810030O07Rik, Cask, Kdm6a, Rp2, Cdk16, Araf, Syn1, Elk1, Uxt, A230072C01Rik, Lonrf3, Rpl39, Nkap, Ndufa1, Rnf113a1, ENSMUSG00000080942, Tmem255a, Stag2, Gm37564, Ocrl, Bcorl1, Elf4,
Rab33a, Zfp280c, Rbmx2, Mbnl3, Hprt1, ENSMUSG00000087365, Pabir2, Mospd1, Rtl8c, Rtl8a, Rtl8b, Zfp449, Htatsf1, Arhgef6, Fgf13, Fmr1, ENSMUSG00000098736, Ids, Mtm1, Cetn2, Nsdhl, F8a, Zfp275, Zfp92, Gm26726,
Srpk3, Idh3g, Ssr4, Arhgap4, Flna, Rpl10, Slc10a3, Ikbkg, Fam3a, Mpp1, Vbp1, Prrg1, Tab3, Arx, Pcyt1b, Zfx, Klhl15, Gspt2, Arhgef9, Gm14807, Stard8, Efnb1, Nalf2, Igbp1, Foxo4,
Il2rg, ENSMUSG00000092463, Med12, Nono, Taf1, Ogt, Cxcr3, Rtl5, Pin4, Ercc6l, Cited1, Gm14858, Jpx, ENSMUSG00000099189, Ftx, Uprt, Zdhhc15, 5530601H04Rik, Fgf16, Magt1, Pgk1, Fndc3c1, P2ry10, Chmp1b2, Tent5d,
2810403D21Rik, Sh3bgrl, ENSMUSG00000083210, Nap1l3, Cldn34c1, Xkrx, Timm8a1, Nxf2, Gprasp1, Armcx5, Bhlhb9, Tceal1, Rab9b, Zcchc18, Esx1, Rnf128, Morc4, Prps1, Mid2, Psmd10, Atg4a, Nxt2, Tmem164, Apex2, Maged2,
Fam120c, A230072E10Rik, Phf8, Hsd17b10, Ribc1, Smc1a, Iqsec2, Tspyl2, Usp51, Sat1, Acot9, Prdx4, Sms, Eif1ax, Map3k15, Phka2, Cdkl5, Ctps2, Rnf138rt1, Zrsr2, Ca5b, Bmx, Gemin8, Gpm6b, Ofd1,
Trappc2, Rab9, Tceanc, Egfl6, Gm1720, Tmsb4x, Msl3, Eif2s3y

Transcription factor: Tfap4 (transcription factor AP4)
